Gene set: PMC9447877-pone.0273182.s003.xlsx-Sheet1-HERNANDEZ SENESCENCE UP
Species: Homo sapiens
Database: Enrichr library Rummagene signatures
Study: PMC9447877
Set type: gene sets mined from supplementary tables of open-access papers
Resource: https://rummagene.com/

Labelled up (32):
- ACADVL (acyl-CoA dehydrogenase very long chain)
- ADPGK (ADP dependent glucokinase)
- ATOSB (atos homolog B)
- B4GALT7 (beta-1,4-galactosyltransferase 7)
- BCL2L2 (BCL2 like 2)
- CCND1 (cyclin D1)
- CHMP5 (charged multivesicular body protein 5)
- DDA1 (DET1 and DDB1 associated 1)
- DGKA (diacylglycerol kinase alpha)
- DYNLT3 (dynein light chain Tctex-type 3)
- GBE1 (1,4-alpha-glucan branching enzyme 1)
- GDNF (glial cell derived neurotrophic factor)
- KLC1 (kinesin light chain 1)
- MT-CYB (mitochondrially encoded cytochrome b)
- NOL3 (nucleolar protein 3)
- P4HA2 (prolyl 4-hydroxylase subunit alpha 2)
- PDLIM4 (PDZ and LIM domain 4)
- PLK3 (polo like kinase 3)
- PLXNA3 (plexin A3)
- POFUT2 (protein O-fucosyltransferase 2)
- RAI14 (retinoic acid induced 14)
- SCOC (short coiled-coil protein)
- SLC10A3 (solute carrier family 10 member 3)
- SLC16A3 (solute carrier family 16 member 3)
- SUSD6 (sushi domain containing 6)
- TAF13 (TATA-box binding protein associated factor 13)
- TMEM87B (transmembrane protein 87B)
- TOLLIP (toll interacting protein)
- TSPAN13 (tetraspanin 13)
- UFM1 (ubiquitin fold modifier 1)
- ZBTB7A (zinc finger and BTB domain containing 7A)
- ZNHIT1 (zinc finger HIT-type containing 1)
